Organism: Caenorhabditis elegans
Source: WormEnrichr library GO Biological Process GeneRIF Predicted zscore
Set type: genes predicted for the term from their co-expression with genes already linked to it

Genes (200):
stn-1, gbb-2, nrx-1, pde-4, cah-2, frm-3, sol-1, npr-2, unc-115, Y64G10A.7, F42C5.9, syd-1, kcnl-1, sto-2, dop-5, inx-1, F57C7.4, sem-4, unc-13, mec-2, tbc-16, F54E4.3, unc-10, F20D6.8, spv-1,
gsa-1, Y6B3B.7, mec-3, abts-3, tpan-1, jnk-1, cmk-1, sphr-1, acr-12, cka-2, rig-3, Y67D8C.9, shk-1, cutl-26, max-1, cutl-15, nca-2, apt-9, unc-1, znf-474, che-12, plx-2, flp-27, marc-5, ptr-5,
gcy-8, F28E10.1, unc-43, B0198.3, ubc-17, unc-41, bbs-8, bam-2, lntl-1, tyra-3, F54G2.1, K09F5.6, rgs-6, C26D10.6, atgp-1, snt-4, unc-79, tag-180, glr-5, tmem-132, C29H12.6, pghm-1, Y106G6G.2, jip-1, gar-3,
inpp-1, mec-1, cpna-5, trk-1, tbc-18, clh-2, syg-1, K02F2.5, unc-18, twk-43, T28D6.4, ptp-1, unc-46, F33G12.6, ccb-1, che-2, madd-4, glr-1, ptb-1, sad-1, sipa-1, che-3, gpr-158, F07A5.4, shw-1,
cha-1, rhgf-1, unc-73, lgc-58, kcnl-3, unc-14, unc-80, tsp-7, cla-1, dgk-5, F10E7.9, exp-2, mec-17, glc-3, fmil-1, lim-9, bug-1, unc-2, mfsd-6, kin-29, daf-19, ptp-3, lgc-38, egl-19, unc-58,
ser-2, clip-1, arcp-1, dep-1, nlp-99, unc-104, H01G02.3, F21C10.3, pde-1, mab-9, ZC581.9, acy-1, ift-139, T27A10.2, mec-18, qui-1, unc-9, T06G6.3, plc-1, ldb-1, zag-1, lad-2, lron-5, nhr-1, nlr-1,
T13H5.1, T28D6.5, egl-2, unc-53, Y67A10A.7, jph-1, tbc-7, unc-36, ZK287.1, K05F1.6, frm-8, slo-2, lgc-39, mapk-15, cdka-1, mec-9, aex-3, kvs-2, lim-4, rbf-1, mec-7, egl-30, lge-1, unc-47, ZK265.7,
rrc-1, agr-1, unc-25, mpz-1, C11E4.6, gar-2, lgc-4, slo-1, nep-21, twk-17, C06E7.2, unc-86, W03G11.4, H10E21.5, unc-103, Y73F8A.5, unc-44, exc-7, F32B5.7, H11E01.3, pitp-1, dyc-1, cest-19, DH11.5, unc-77

Gene list: sensory perception of touch (GO:0050975)
